# Chromosome 20

Organism: Rattus norvegicus
Source: miEAA, miRBase Chromosomes precursor

microRNAs (5):
- rno-mir-678
- rno-mir-327
- rno-mir-6328
- rno-mir-219a-1
- rno-mir-877
